Gene set: GOBP_VASCULATURE_DEVELOPMENT
Species: Homo sapiens
Database: MSigDB 2026.2.Hs, GO biological process
Description: vasculature development
Exact source: GO:0001944

Members (680):
AAMP, ABCC8, ABL1, ACKR3, ACTA2, ACTG1, ACVR2B, ACVRL1, ADAM10, ADAM12, ADAM8, ADAMTS1, ADAMTS9, ADGRA2, ADGRB1, ADGRB2, ADGRB3, ADGRG1, ADGRG6, ADIPOR2, ADM, ADM2, ADTRP, AGGF1, AGO1,
AGO2, AGTR1, AHR, AIMP1, AKT1, AKT3, ALOX5, AMOT, AMOTL1, AMOTL2, ANG, ANGPT1, ANGPT2, ANGPT4, ANGPTL3, ANGPTL4, ANGPTL7, ANXA1, ANXA2, ANXA3, APELA, APLN, APLNR, APOD, APOH,
APOLD1, AQP1, ASB4, ATF2, ATP2B4, ATP5F1B, ATP5IF1, ATP7A, BCAM, BLOC1S6, BMP2, BMP4, BMP7, BMPER, BMPR1A, BMPR2, BRCA1, BTG1, C1GALT1, C3, C3AR1, C5, C5AR1, CALCA, CALCRL,
CAMP, CARD10, CASP8, CAV1, CCBE1, CCL11, CCL2, CCL24, CCM2, CCN3, CCN6, CCR2, CCR3, CD160, CD34, CD36, CD40, CD93, CDH13, CDH5, CEACAM1, CEMIP2, CFC1, CFC1B, CFLAR,
CHI3L1, CHRD, CHRNA7, CIB1, CLDN5, CLEC14A, CLIC3, CMA1, CNMD, COL18A1, COL1A1, COL1A2, COL3A1, COL4A1, COL4A2, COL4A3, CREB3L1, CRIPTO, CRIPTO3, CTH, CTNNB1, CTNND1, CUL7, CXCL10, CXCL12,
CXCL13, CXCL8, CXCR3, CXCR4, CYBB, CYP1B1, DAB2IP, DAG1, DCN, DDAH1, DDIT3, DLL1, DLL4, DNMT1, DSG2, DSP, E2F2, E2F7, E2F8, ECM1, ECSCR, EDN1, EDN2, EDNRA, EFEMP2,
EFNA1, EFNA3, EFNB2, EGF, EGFL7, EGFL8, EGLN1, EGR1, EGR2, EGR3, EHD4, EIF2AK3, EMC10, EMILIN1, EMILIN2, EMP2, ENG, ENPEP, EPAS1, EPGN, EPHA1, EPHA2, EPHB1, EPHB2, EPHB3,
EPHB4, EPN1, EPN2, ERAP1, ERBB2, ERRFI1, ESM1, ETS1, F3, FASLG, FBLN5, FBN1, FBXW7, FGF1, FGF10, FGF18, FGF2, FGF9, FGFBP1, FGFR2, FLT1, FLT4, FOLR1, FOXC1, FOXC2,
FOXF1, FOXH1, FOXJ2, FOXN1, FOXO4, FOXS1, FUT1, FYN, FZD4, GAB1, GADD45A, GATA2, GATA4, GATA6, GDF2, GHRL, GHSR, GJA5, GLMN, GLUL, GNAI2, GP6, GPC3, GPER1, GPLD1,
GPNMB, GPR15, GREM1, GRN, GTF2I, HAND1, HAS2, HDAC5, HDAC7, HDAC9, HECTD1, HES1, HEY1, HEY2, HGS, HHEX, HIF1A, HIF1AN, HIPK1, HIPK2, HK2, HLA-G, HMGA2, HMGB1, HMOX1,
HOXA1, HOXA3, HOXA5, HOXA7, HOXB13, HOXB3, HPGD, HPSE, HRG, HSPB1, HSPB6, HSPG2, HTN1, HYAL1, ID1, IGFBP7, IL10, IL12A, IL12B, IL17F, IL18, IL1A, IL1B, IL6, IL6R,
ISL1, ISM1, ITGA2B, ITGA5, ITGAV, ITGAX, ITGB1, ITGB1BP1, ITGB2, ITGB3, ITGB8, JAG1, JAK1, JAM3, JCAD, JMJD6, JMJD8, JUP, KDR, KIT, KLF2, KLF4, KLK3, KRIT1, KRT1,
LDLR, LEP, LEPR, LGALS8, LOX, LOXL1, LOXL2, LRG1, LRP1, LRP2, LRP5, LYL1, MAP2K5, MCAM, MDK, MECP2, MED1, MEF2C, MEIS1, MEIS3, MEIS3P1, MEOX2, MESP1, MIA3, MICALL1,
MINAR1, MINAR2, MIR1-1, MIR100, MIR101-1, MIR106B, MIR10A, MIR10B, MIR1224, MIR125A, MIR125B1, MIR126, MIR1298, MIR130A, MIR132, MIR137, MIR138-1, MIR140, MIR143, MIR145, MIR146A, MIR149, MIR150, MIR153-1, MIR15A,
MIR15B, MIR16-1, MIR17, MIR181B1, MIR185, MIR18A, MIR1908, MIR193A, MIR196A1, MIR199A1, MIR199B, MIR19A, MIR19B1, MIR200B, MIR200C, MIR205, MIR206, MIR20A, MIR20B, MIR21, MIR210, MIR212, MIR214, MIR217, MIR22,
MIR221, MIR222, MIR223, MIR2355, MIR23A, MIR24-1, MIR26A1, MIR27A, MIR27B, MIR296, MIR29A, MIR29B1, MIR29C, MIR30A, MIR30B, MIR30C1, MIR30E, MIR31, MIR320A, MIR329-1, MIR342, MIR34A, MIR34B, MIR34C, MIR361,
MIR375, MIR377, MIR378A, MIR410, MIR424, MIR451A, MIR483, MIR487B, MIR492, MIR494, MIR495, MIR497, MIR503, MIR505, MIR640, MIR885, MIR9-1, MIR92A1, MIR939, MIR99B, MIRLET7A1, MIRLET7B, MIRLET7F1, MIRLET7G, MMP14,
MMP2, MMRN2, MTDH, MYDGF, MYH9, MYLK, MYOCD, NAXE, NDNF, NF1, NFATC1, NFATC2, NFATC3, NFE2L2, NGFR, NINJ1, NKX2-5, NKX3-1, NODAL, NOG, NOS3, NOTCH1, NOTCH2, NOTCH3, NOTCH4,
NOX1, NOX5, NPPB, NPPC, NPR1, NPR2, NR2F2, NR4A1, NRARP, NRCAM, NRP1, NRP2, NRXN1, NRXN3, NTRK1, NUCLEOLIN, NUS1, OR10J5, OSR1, OTULIN, PACSIN2, PAK4, PANK2, PARVA, PAX6,
PAXIP1, PDCD10, PDCD4, PDCD6, PDCL3, PDE2A, PDE3B, PDGFA, PDGFB, PDGFD, PDGFRA, PDGFRB, PDPK1, PDPN, PECAM1, PF4, PGF, PGK1, PIK3C2A, PIK3CA, PIK3CB, PIK3CD, PIK3CG, PIK3R3, PIK3R6,
PKD1, PKD2, PKM, PKNOX1, PLCG1, PLK2, PLXDC1, PLXND1, PML, PPARG, PPP1R16B, PRCP, PRKCA, PRKCB, PRKD1, PRKD2, PRKX, PRL, PROK2, PROX1, PROX2, PTEN, PTGIS, PTGS2, PTK2,
PTK2B, PTPN14, PTPN6, PTPRB, PTPRM, PXDN, QKI, RAMP1, RAMP2, RAP1A, RAPGEF2, RAPGEF3, RASA1, RASIP1, RBPJ, RECK, RELA, RGCC, RHOA, RHOB, RHOJ, RIN2, RLN2, RNF213, RNH1,
ROBO1, ROBO2, ROBO4, ROCK1, ROCK2, RORA, RRAS, RSPO3, RTN4, RUNX1, S100A1, S100A7, S1PR1, SARS1, SASH1, SAT1, SCG2, SCN11A, SEMA3C, SEMA3E, SEMA4A, SEMA5A, SEMA6A, SERPINB7, SERPINE1,
SERPINF1, SERPINF2, SFRP1, SFRP2, SHC1, SHH, SIRT1, SIRT6, SLC12A2, SLC12A6, SLC1A1, SLC2A10, SLC31A1, SLIT2, SMAD1, SMAD7, SMOC2, SOD2, SOX17, SOX18, SOX4, SP1, SP100, SPARC, SPHK1,
SPINK5, SPRED1, SPRY2, SPTBN4, SRF, SRPK2, SRPX2, STAB1, STAB2, STARD13, STAT1, STIM1, STK11, STRA6, SULF1, SVEP1, SYK, SYNJ2BP, TBX1, TBX2, TBX20, TBX4, TBX5, TBXA2R, TCF21,
TCF7L2, TEK, TERT, TFAP2B, TGFB1, TGFB2, TGFBI, TGFBR1, TGFBR2, TGFBR3, TGM2, THBS1, THBS2, THBS4, THY1, TIE1, TJP1, TLR3, TMED2, TMEM100, TMEM201, TMEM215, TMIGD2, TNF, TNFAIP3,
TNFRSF12A, TNFSF12, TNMD, TNN, TNNI3, TSPAN12, TSPAN18, TWIST1, UCN2, UNC13D, VASH1, VASH2, VEGFA, VEGFB, VEGFC, VEGFD, WARS1, WFDC2, WNK1, WNT4, WNT5A, WNT7B, WT1, XBP1, YJEFN3,
YWHAZ, ZC3H12A, ZG16B, ZNF304, ZNF354C
